Organism: Mus musculus
Source: miEAA, miRWalk GO mature

microRNAs (19):
mmu-miR-106b-5p, mmu-miR-124-3p, mmu-miR-141-3p, mmu-miR-149-5p, mmu-miR-15a-5p, mmu-miR-17-5p, mmu-miR-181a-5p, mmu-miR-195a-5p, mmu-miR-19b-3p, mmu-miR-200b-3p, mmu-miR-200c-3p, mmu-miR-20a-5p, mmu-miR-24-3p, mmu-miR-324-3p, mmu-miR-340-5p, mmu-miR-34b-5p, mmu-miR-425-5p, mmu-miR-541-5p, mmu-miR-9-5p

microRNA set: GO0000077 dna damage checkpoint
